# Hyperactive behavior

Organism: Homo sapiens
Source: DisGeNET, all sources
Class: Mental or Behavioral Dysfunction

Score 0.1 to 0.3 (200):
FMR1, MTOR, DRD4, KRAS, CNTNAP2, DYRK1A, SATB2, ATR, HTT, IGF1, NAGLU, PTCH1, STXBP1, TSHR, KDM6B, CC2D1A, ARG1, DHCR7, GNAO1, GRIK2, HIVEP2, KMT2A, NTRK1, PAH, PDE4D,
MAPK10, SCN1A, SLC6A8, UBE3A, ALDH5A1, SMC1A, NRXN1, MED23, RAI1, ASH1L, SHANK3, ACY1, ADSL, AKT1, AMT, ANK3, ATP1A1, ATRX, BDNF, CD40LG, CHD2, CLCN4, COMT, CREBBP, CRH,
CTNNB1, DDX3X, DNM1, DPYD, DRD5, EGFR, EP300, AFF2, GABRB3, GAMT, GCSH, GLDC, GNS, NR3C1, HAL, HNMT, NDST1, IL1B, IL6, KCNA1, MANBA, MECP2, NBN, NEUROD2, OPHN1,
PAK3, PIGC, PIK3CA, PIK3CB, PIK3CD, PIK3CG, PPP3CA, PRKAR1A, PRODH, PTEN, REN, DPF2, CLIP1, SARS1, SCN2A, SGSH, ST3GAL3, SLC1A4, SLC6A3, SMARCB1, SMARCC2, SNAP25, SPR, STAT3, CDKL5,
TAF6, TCF20, NKX2-1, TP53, TSC2, UBTF, EZR, TUSC3, SHOC2, ARID1A, PLA2G6, CUL4B, PRSS12, CASK, CRADD, HERC2, PIGQ, AIMP1, ADGRG1, TRIP12, TECR, FRMPD4, RUSC2, MED12, HUWE1,
PQBP1, BCAP31, AASS, SLC25A13, APC2, WARS2, EBP, YME1L1, STAG2, KDM5B, MID2, IL1RAPL1, CORO1A, MAN1B1, PNKP, PUF60, TNIK, POGZ, CAMTA1, CUX2, WASHC4, ADNP, FRRS1L, SIN3A, BSCL2,
FOXP1, DCPS, SLC45A1, NSDHL, CRBN, PIGP, KCNK9, RSRC1, PUS7, NSUN2, LINS1, MBD5, INPP5E, FMN2, KIF15, FERRY3, GATAD2B, SHROOM4, PCDH19, ZSWIM6, STEEP1, IRF2BPL, MBOAT7, SLC25A22, FBXO31,
ZC3H14, PANK2, PGAP1, EDC3, TTI2, FBXO11, LNPK, LMAN2L, TRIM8, MED25, TRAPPC9, UQCC2, PIGY, NLRP3, RAB39B, METTL23, HGSNAT, CCBE1, B3GALNT2, SIK1, ARX, FLCN, KANSL1, WDR62, NEXMIF

Score below 0.1, mostly text-mined (1062):
F9, GSK3B, POMC, AR, ATM, ACE, MAPT, MAPK1, RAC1, SNCA, TGFB1, TNF, DRD2, MYC, PVALB, LRRK2, APP, BRCA1, CDK5, EIF4E, ERBB2, IL4, IL6ST, GNE, PLXNA2,
MAPK3, SLC6A2, TAC1, LRPPRC, TNFSF13B, AICDA, ADRA2A, BRAF, CFTR, EPHB2, FOXO3, GABPA, GRM5, MTHFR, NF1, NFE2L2, ABCB1, PTGS2, STAT5B, TSC1, LINC01672, ACHE, ADCY5, PARP1, APOE,
CD40, CDKN2A, CYP19A1, DECR1, DNMT1, TOR1A, ELK3, EZH2, FASN, GJA1, GRM7, IL1A, IL18, MAOA, NPY, MAP2K7, PTPN11, SLC6A4, SOD1, STAT5A, TLR4, VEGFA, YAP1, NT5C2, ACTB,
AGTR1, AKT2, AQP4, CD36, CDH13, CREB1, CRK, MAPK14, CTLA4, DNMT3B, ESR1, GLS, GRIA1, GRIN1, HGF, NRG1, HRES1, HTR1B, HTR2A, IFNG, IL2, IL11, IL13, JAK2, LCN2,
SMAD3, MT-CO2, MYD88, PON1, PRKAA1, PRKAA2, PRKAB1, PRKCA, PTH, RPS6KB1, SLC2A1, SLC9A1, SST, TACR1, TH, TRPV1, AIMP2, CDK5R1, LGI1, GRAP2, DEPDC5, AHSA1, TPPP, SIRT3, TARDBP,
RNF19A, POLDIP2, DISC1, SENP1, TMED9, ADAM33, ORAI1, PRRT2, ACVR1, AGT, AHR, AKR1B1, ALK, APOB, AVP, AVPR1A, BAX, BCL2, BCR, BRCA2, CALCA, CARS1, CASP1, CASR, CAT,
RUNX3, CD6, CD19, MS4A1, CDK1, CDK2, CDK9, CDKN2B, CETP, CNR2, CYBB, DAO, DBH, DMD, DNM2, DRD3, DUSP1, EGF, EIF4A2, EIF4G1, ELANE, ENPEP, EPHB1, PTK2B, FCGR3A,
FGFR3, GAD1, GATA1, GCK, GH1, GJB2, MCHR1, GRK5, GRM1, HCRT, HDAC1, HIF1A, HMGB1, HMGA1, HMOX1, HOXD13, HTR1A, IFI27, IFNA1, IFNA13, IL5, IL17A, ILK, KDR, LEP,
LMNA, LPA, SMAD7, MDM2, MGAT5, MMP9, MVK, NF2, NGF, NR4A2, P2RX4, P2RY1, PAK1, PRKN, CFP, PHEX, PRKCB, MAP2K1, RELN, RAD51, RAF1, RET, RHO, BRD2, S100A1,
S100B, SAA1, SAA2, ATXN7, SCN8A, SCNN1A, SLC8A1, SLC12A3, SRF, ABCC8, TGM2, TP53BP1, UNG, VGF, VWF, OGT, BHLHE40, MBD2, USP8, EXO1, LPAR2, ADAMTS2, CLOCK, ABCB6, DNM1L,
TRAF3IP2, PDE10A, C1QL1, PPARGC1A, PNPLA6, SPINK5, ADAMTS13, SHANK2, DKK1, ADGRL3, NEDD4L, TNFRSF13B, SMUG1, REM1, GIT1, PSAT1, DUOX2, IL22, GPR88, KRT20, CNDP2, CLSTN2, MUL1, EBPL, WDR20,
PTCHD1, CBLL2, IL27, NPAS4, SLC9A9, MIR142, NPS, PGR-AS1, MTCO2P12, AADAC, ABAT, ABL1, ACP1, ADAM10, ADAR, ADARB1, ADCYAP1, ADRA1A, ADRA2B, GRK2, AFP, ACAN, AGER, AGRP, AGTR2,
APLNR, ALB, ALOX15, AMBP, AMH, AMY1A, AMY1B, AMY1C, ANGPT2, ANPEP, APOA4, APOH, APRT, KLK3, ARF6, ARRB1, ARSD, SERPINC1, ZFHX3, ATF3, ATP1A2, ATP1A3, ADGRB2, CCND1, TNFRSF17,
CFB, BMI1, BMP2, BMP6, BNIP3L, BRS3, KLF5, BTK, BUB1B, CAPN5, VPS51, CACNA2D1, CALB2, CALR, CAPN1, CAV1, RUNX2, RUNX1, CBS, CCND2, CD9, CD14, CD28, CD86, CD37,
CD38, CD44, CD48, CD70, CD72, CD79B, CDC42, CDH11, CDK6, CDK8, CDKN1A, CDX1, CDX2, CHRNA4, CLN3, CCR7, CNR1, COL11A2, COPA, CORD1, CPB2, CPD, CPOX, CREM, CRHR1,
CRHR2, CRMP1, CRP, CRY1, CRYAB, CSF2, CSF3, CTRL, CTSD, CUX1, CX3CR1, CYLD, CYP1A1, CYP1B1, CYP2C19, DAPK1, SEPTIN1, DLG1, DLG4, DNMT3A, DNTT, DPP4, DTYMK, DUSP5, EDN1,
EDNRA, EGR1, EIF4EBP1, ELK1, EMD, EN2, ENG, ENO2, EPHA3, EPO, ERBB4, ERG, ERN1, ESRRG, ETV6, MECOM, F10, FAAH, FABP4, FABP3, FABP7, FANCD2, FCER2, FCGR2B, FCGR3B,
FKTN, FDX1, FGF2, FGFR2, FHIT, FHL1, VEGFD, FOXO1, FLNA, FLNB, FLOT2, FLT1, GAST, FUS, XRCC6, GAD2, GCY, GDNF, GFAP, GFER, GFI1, CBLIF, GPC3, GLB1, GCLC,
GLI2, GLRX, GLUD1, GLUL, GNAS, GNRH1, GP1BA, GPR42, GPT, GPX1, GRB2, GRIN2B, GRM2, GSTP1, GSTT1, GUCY2C, GZMB, H1-4, CFH, HFE, HK1, HK2, HLF, HMMR, HNF4A,
SLC29A2, HNRNPU, HP, HRC, HSD3B1, HSPB1, HTR2C, HTR6, TNC, IARS1, IDH1, IGF1R, IGFBP2, IGFBP3, IGHA1, IGHE, IL2RA, IL3, IL6R, IL7R, CXCL8, IL10, IL15RA, FOXK2, IMPA1,
IDO1, INSL3, INSRR, IRAK1, IRF4, IRS1, ISG20, ISL1, ITGA2B, ITGAL, ITGB3, ITPR1, ITPR3, JAK1, KCNJ5, KCNJ6, KCNMA1, KCNQ2, KIT, KRT16, KRT19, LAMC2, LCK, LCP2, LDHA,
LGALS3, LGALS9, LIF, LRP2, LRP6, LRP5, EPCAM, SMAD2, SMAD4, MAOB, MATK, MC2R, MCC, MCL1, CD46, MDM4, MEF2C, MEFV, RAB8A, MET, MFAP1, MGAT1, MGMT, ATXN3, MLH1,
MPO, MRE11, ABCC1, MYO1B, MSH3, MSN, MSX1, MTM1, MUC1, MYCN, MYO5A, MYOD1, NEDD8, NFIA, NFATC3, NFIB, NFIC, NFIX, NOS1, NOS3, NOTCH2, NOTCH3, NPM1, NPY1R, NPY2R,
NRAS, NTF4, NUP98, OPRK1, OPRM1, OSM, P2RX1, P2RX7, PAX6, PC, PDB1, PDCD1, PDE2A, PDE3A, PDGFA, PDK3, ENPP2, SLC26A4, SERPINF1, PGAM1, PGM3, PGR, PIK3R1, PKD1, PLAG1,
PLAGL1, PLAT, PLCG1, PLCG2, PLK1, PLTP, PLXNB1, POU5F1, PPARA, MED1, PPL, PTPA, SRGN, PKN1, PRKD1, MAPK8, MAPK9, MAP2K5, PRL, PRLR, PROC, PROS1, PRSS8, PSEN1, PSEN2,
PSMD9, PTBP1, TAS2R38, PTK6, PTPN2, PTPN6, PTPRC, RAB3A, RAB27A, RAC3, RAD9A, RAD51B, RAP1A, RARA, REST, RFX1, RGS4, RMRP, RNASE1, RNASE3, RNH1, ROS1, RP1, RPS3, RPS6KA1,
RPS6KA2, RPS6KA3, RPS19, RYR2, S100A12, TSPAN31, ATXN1, CCL2, CCL5, CCL25, CX3CL1, CXCL12, SELP, SELENOP, SFRP2, SFRP4, SGCG, SH3BP2, SHBG, FBXW4, ST3GAL2, ST3GAL4, SKI, SLA, SLC1A1,
SLC1A2, SLC6A1, SLC12A1, SLC12A2, SLC16A1, SLC18A2, SLC18A3, SLCO2A1, SMPD1, SMS, SUMO2, SNCB, SNCG, SNRPN, SOAT1, SOX4, SOX11, AKR1D1, SREBF1, TRIM21, SSTR4, STAT1, STAT6, AURKA, STXBP2,
ADAM17, TAT, TBX15, TBXA2R, TCF3, TRBV20OR9-2, TERT, NR2F2, TFF3, TFRC, TG, TGFB3, TGFBR2, THBS1, THPO, THRSP, TLR2, TLR5, TNS1, TOP3A, TPO, TPT1, TRAF3, TRH, TTN,
TWIST1, TNFSF4, TNFRSF4, TYK2, SUMO1, UCHL1, UCP2, UMOD, UTRN, VIP, WAS, NSD2, ZAP70, PRDM2, LEPQTL1, TUBA1A, MALL, FZD5, USP7, RAB7A, FZD3, CCDC6, FGF23, KMT2D, CDR3,
H4C9, BRAP, FZD1, FZD4, FZD7, H4C1, H4C4, H4C6, H4C12, H4C11, H4C3, H4C8, H4C2, H4C5, H4C13, H4C14, ULK1, LTBP4, DOC2A, PPM1D, PARG, IKBKG, ELP1, DGKE, DENR,
USO1, TP63, JRK, PTCH2, SLC4A4, BECN1, RIPK2, TNFRSF11A, PROM1, APLN, PER2, IER3, SQSTM1, EIF2B2, TRPA1, CDKL2, CLDN2, LATS1, ARHGEF2, SLC16A7, SLC33A1, PDLIM7, S1PR2, SLIT2, KL,
FADS2, ABCG2, NCR1, PICK1, SLC4A7, TBPL1, NPEPPS, NRG2, GOSR2, PRDX6, CARTPT, NCOR1, FEZ1, IKBKE, ESPL1, SART3, HDAC4, PIEZO1, KEAP1, MELK, PLPPR4, MFN2, NR1I3, ABI1, HCN4,
G3BP1, SIGMAR1, VAV3, CAP1, ZNRD2, CXCR6, CTCF, DCTN6, GNA13, CNPY3, OGA, NMU, TXNL4A, MLLT11, RAB40B, KCNQ1OT1, COPS5, ATF7, RAB35, STON1, SOX30, PTP4A3, NUDT3, STRAP, CHEK2,
ANKRD26, ZHX2, ABLIM3, SIRT2, PTGR1, SMG1, IQSEC2, PHF8, TBC1D9, BICD2, SASH1, VPS39, CRTC1, SIRT5, SIRT4, SIRT1, SUZ12, SRRM2, LPAR3, PRG1, DAPK2, BACE1, CA14, FLRT2, CBY1,
NIPBL, SOSTDC1, WWTR1, NOC2L, CLEC4E, SLC17A5, LATS2, GREM1, HAVCR1, BBC3, VPS4A, DIMT1, RBMS3, RABGEF1, SGSM3, HTRA2, EML4, EEF2K, NT5C, RRM2B, DELEC1, FOXP3, SHANK1, SOST, TMED7,
ING4, MZB1, TLR7, DACT1, IL23A, AZIN1, GPRC5B, WWOX, RTEL1, ATP8A2, IL17D, SLCO1C1, TLR9, NANS, TREM2, TERF2IP, NLGN3, DDIT4, DLL4, RBFOX1, TET2, BCOR, TTC12, ULK4, TESC,
APPL2, SLC30A10, IL17RB, CARMIL1, CDK5RAP2, NGLY1, ST6GALNAC1, CPAP, RNF20, RETN, ZC3HAV1, BDH2, PNO1, LXN, ENY2, CHPT1, ACKR3, SLC17A7, CD248, CYP20A1, NDRG2, SLC12A5, NUFIP2, LRRC4C, GRHL3,
NLRC4, DLGAP3, SENP2, LGR6, SAV1, APOBEC3G, SRR, NOD2, IFIH1, CPEB1, RAPH1, NBEAL1, MLPH, MMEL1, KREMEN2, TIPE2, LIN28A, GSDMD, DHDDS, STN1, BICC1, TRAF3IP3, ITCH, DTNBP1, RNASEH2C,
NUDT16L1, CARD11, NKX6-2, MAK16, BEX2, RERG, WNT3A, CARD16, ESCO1, OSBPL1A, CGAS, MRGPRX3, MRGPRX4, H4C16, OSR1, GNPDA2, GPR151, TAAR1, RSS, GSG1L, APCDD1, OXER1, SLC30A8, NRK, ANO5,
HEPACAM, GPRC6A, CADM2, MRGPRX1, IS1, H19, BTBD8, STON1-GTF2A1L, RAB7B, FFAR4, TMEM240, ASPNAT, TSPAN33, HCN1, ZACN, TICAM2, PEAR1, SUMO4, NPSR1, ELFN1, CRIP3, NPSR1-AS1, MIR122, MIR126, MIR140,
MIR149, MIR15B, MIR195, MIR22, MIR23A, MIR27B, MIR29B1, MIR29B2, MIR30A, MIR34A, MIR34B, MIR34C, MDD1, EIF2AK4, MIAT, VN1R17P, GPR166P, MIR326, MIR335, MIR424, H4C15, MIR146B, MIR484, POU5F1P3, RASSF10,
POU5F1P4, UCA1, RNA28SN5, CD24, TMED7-TICAM2, AAA1, DCST1-AS1, BED, AK6, LOC110806262, H3P23, H3P10

UMLS: C0424295
